Organism: Mus musculus
Source: miEAA, GO Annotations indirect mature

microRNAs (22):
- mmu-miR-126a-5p
- mmu-miR-17-5p
- mmu-miR-185-5p
- mmu-miR-1912-3p
- mmu-miR-196a-5p
- mmu-miR-196b-5p
- mmu-miR-200a-3p
- mmu-miR-203-5p
- mmu-miR-210-3p
- mmu-miR-324-3p
- mmu-miR-340-5p
- mmu-miR-344d-3p
- mmu-miR-344e-3p
- mmu-miR-410-3p
- mmu-miR-425-5p
- mmu-miR-434-3p
- mmu-miR-669a-3-3p
- mmu-miR-669a-3p
- mmu-miR-669o-3p
- mmu-miR-680
- mmu-miR-690
- mmu-miR-9-5p

microRNA set: trachea morphogenesis (GO:0060439)
